Organism: Homo sapiens
Source: Enrichr library DisGeNET
Set type: genes associated with a disease
Resource: https://www.disgenet.org

Genes (9):
- CEBPD (CCAAT enhancer binding protein delta)
- MAK16 (MAK16 homolog)
- NOVA1 (NOVA alternative splicing regulator 1)
- NOVA2 (NOVA alternative splicing regulator 2)
- PNO1 (partner of NOB1 homolog)
- POMC (proopiomelanocortin)
- PTBP1 (polypyrimidine tract binding protein 1)
- RBMS3 (RNA binding motif single stranded interacting protein 3)
- SRRM2 (serine/arginine repetitive matrix 2)

Gene list: Paraneoplastic Opsoclonus-Myoclonus Ataxia
